microRNA set: Relaxin signaling pathway
Species: Homo sapiens
Database: miEAA, KEGG mature

microRNAs (1503):
hsa-miR-525-5p, hsa-miR-622, hsa-miR-6826-3p, hsa-miR-548bb-5p, hsa-miR-6824-3p, hsa-miR-497-5p, hsa-miR-4635, hsa-miR-3916, hsa-miR-125a-5p, hsa-miR-1296-5p, hsa-miR-6073, hsa-miR-625-5p, hsa-miR-324-3p, hsa-miR-3126-5p, hsa-miR-3184-5p, hsa-miR-7152-5p, hsa-miR-6769b-5p, hsa-miR-429, hsa-miR-708-3p, hsa-miR-4656, hsa-miR-3612, hsa-miR-524-5p, hsa-miR-4678, hsa-miR-3929, hsa-miR-6891-5p,
hsa-miR-892c-5p, hsa-miR-2110, hsa-miR-218-1-3p, hsa-miR-670-5p, hsa-miR-196a-5p, hsa-miR-6792-3p, hsa-miR-671-5p, hsa-miR-670-3p, hsa-miR-520f-3p, hsa-miR-154-3p, hsa-miR-4482-3p, hsa-miR-5089-5p, hsa-miR-5692c, hsa-miR-548ah-3p, hsa-miR-4736, hsa-miR-34b-3p, hsa-miR-378b, hsa-miR-612, hsa-miR-10b-5p, hsa-miR-4776-5p, hsa-miR-5692a, hsa-miR-568, hsa-miR-3138, hsa-miR-564, hsa-miR-1233-3p,
hsa-miR-3927-5p, hsa-miR-6769b-3p, hsa-let-7g-5p, hsa-miR-1234-3p, hsa-miR-5003-5p, hsa-miR-433-3p, hsa-miR-6133, hsa-miR-527, hsa-miR-1283, hsa-miR-5589-3p, hsa-miR-296-5p, hsa-miR-802, hsa-miR-6727-3p, hsa-miR-3175, hsa-miR-652-3p, hsa-miR-4640-5p, hsa-miR-3678-5p, hsa-miR-3927-3p, hsa-miR-3609, hsa-miR-432-3p, hsa-miR-544a, hsa-miR-3691-3p, hsa-miR-302c-3p, hsa-miR-1321, hsa-miR-369-3p,
hsa-miR-1292-3p, hsa-miR-6756-3p, hsa-miR-548t-3p, hsa-miR-3155b, hsa-miR-373-3p, hsa-miR-95-5p, hsa-miR-1261, hsa-miR-3149, hsa-miR-877-5p, hsa-miR-320d, hsa-miR-6818-3p, hsa-miR-3169, hsa-miR-1268b, hsa-miR-6758-5p, hsa-miR-363-3p, hsa-miR-4280, hsa-miR-6852-5p, hsa-miR-6867-5p, hsa-miR-3915, hsa-miR-4783-5p, hsa-miR-301a-3p, hsa-miR-214-3p, hsa-miR-4447, hsa-miR-331-5p, hsa-miR-889-3p,
hsa-miR-3142, hsa-miR-4781-3p, hsa-miR-888-3p, hsa-miR-181b-2-3p, hsa-miR-6830-5p, hsa-miR-3161, hsa-miR-6855-5p, hsa-miR-6869-5p, hsa-miR-664b-3p, hsa-miR-367-3p, hsa-miR-4710, hsa-miR-873-5p, hsa-miR-4647, hsa-miR-382-3p, hsa-miR-6893-3p, hsa-miR-1273h-5p, hsa-miR-548ap-5p, hsa-miR-215-3p, hsa-miR-4789-5p, hsa-miR-4719, hsa-miR-4789-3p, hsa-miR-374b-5p, hsa-miR-340-5p, hsa-miR-18b-5p, hsa-miR-126-5p,
hsa-miR-182-5p, hsa-miR-425-5p, hsa-miR-593-5p, hsa-miR-655-5p, hsa-miR-630, hsa-miR-665, hsa-miR-3907, hsa-miR-3616-3p, hsa-miR-1298-5p, hsa-miR-4488, hsa-miR-5582-5p, hsa-miR-10a-3p, hsa-miR-548k, hsa-miR-3156-5p, hsa-miR-1249-5p, hsa-miR-19a-3p, hsa-miR-4716-5p, hsa-miR-548an, hsa-miR-188-5p, hsa-miR-4448, hsa-miR-6085, hsa-miR-320a-3p, hsa-miR-3164, hsa-miR-495-5p, hsa-miR-454-3p,
hsa-miR-744-3p, hsa-miR-548au-5p, hsa-miR-3605-5p, hsa-miR-636, hsa-miR-4314, hsa-miR-4638-5p, hsa-miR-16-1-3p, hsa-miR-1275, hsa-miR-5591-3p, hsa-miR-764, hsa-miR-203a-5p, hsa-let-7f-1-3p, hsa-miR-4755-5p, hsa-miR-6736-3p, hsa-miR-6820-3p, hsa-miR-6847-5p, hsa-miR-548av-5p, hsa-miR-365a-3p, hsa-miR-643, hsa-miR-758-3p, hsa-miR-455-3p, hsa-miR-3926, hsa-miR-4426, hsa-miR-4724-5p, hsa-miR-3934-5p,
hsa-miR-378f, hsa-miR-4773, hsa-miR-485-5p, hsa-miR-193a-5p, hsa-miR-3620-5p, hsa-miR-6760-3p, hsa-miR-6756-5p, hsa-miR-4695-3p, hsa-miR-552-3p, hsa-miR-3152-5p, hsa-miR-3614-5p, hsa-miR-513a-5p, hsa-miR-1182, hsa-miR-4504, hsa-miR-3170, hsa-miR-4269, hsa-miR-1224-5p, hsa-miR-6506-5p, hsa-miR-31-5p, hsa-miR-548aa, hsa-miR-508-5p, hsa-miR-5002-5p, hsa-miR-4434, hsa-miR-542-5p, hsa-miR-3925-5p,
hsa-miR-196a-3p, hsa-miR-6769a-5p, hsa-miR-885-5p, hsa-miR-5581-5p, hsa-miR-3667-3p, hsa-miR-513c-3p, hsa-miR-589-3p, hsa-miR-6840-3p, hsa-miR-548ad-5p, hsa-miR-3178, hsa-miR-629-3p, hsa-miR-597-5p, hsa-miR-6858-5p, hsa-miR-100-5p, hsa-miR-30b-5p, hsa-miR-5587-3p, hsa-miR-5047, hsa-miR-6513-5p, hsa-miR-421, hsa-miR-718, hsa-miR-342-3p, hsa-miR-205-5p, hsa-miR-6765-3p, hsa-miR-532-3p, hsa-miR-1293,
hsa-miR-616-5p, hsa-miR-181d-5p, hsa-miR-548aw, hsa-miR-30e-3p, hsa-miR-4639-3p, hsa-miR-4451, hsa-miR-8084, hsa-miR-5196-3p, hsa-miR-6768-3p, hsa-miR-372-3p, hsa-miR-6510-5p, hsa-miR-409-5p, hsa-miR-498-5p, hsa-miR-6859-3p, hsa-miR-4731-5p, hsa-miR-762, hsa-miR-939-5p, hsa-miR-4791, hsa-miR-3617-5p, hsa-miR-147b-3p, hsa-miR-199b-3p, hsa-miR-4726-5p, hsa-miR-1255b-5p, hsa-miR-541-3p, hsa-miR-1193,
hsa-miR-523-5p, hsa-miR-550a-3p, hsa-miR-942-5p, hsa-miR-504-3p, hsa-miR-376a-3p, hsa-miR-2681-5p, hsa-miR-3189-3p, hsa-miR-128-3p, hsa-miR-520b-3p, hsa-miR-512-3p, hsa-miR-342-5p, hsa-miR-6743-5p, hsa-miR-6887-3p, hsa-miR-4513, hsa-miR-371a-3p, hsa-miR-4441, hsa-miR-4644, hsa-miR-873-3p, hsa-miR-548as-5p, hsa-miR-1253, hsa-miR-320b, hsa-miR-7705, hsa-miR-4436b-5p, hsa-miR-6508-3p, hsa-miR-520a-3p,
hsa-miR-1252-5p, hsa-miR-7113-3p, hsa-miR-4698, hsa-miR-519c-3p, hsa-miR-30a-5p, hsa-miR-624-5p, hsa-miR-6715b-5p, hsa-miR-4662b, hsa-miR-625-3p, hsa-miR-4316, hsa-miR-623, hsa-miR-574-3p, hsa-miR-3180-3p, hsa-miR-4688, hsa-miR-4261, hsa-miR-6773-3p, hsa-miR-559, hsa-miR-3120-3p, hsa-miR-4433b-3p, hsa-miR-5195-5p, hsa-miR-936, hsa-miR-27b-3p, hsa-miR-141-5p, hsa-miR-129-5p, hsa-miR-30c-5p,
hsa-miR-7973, hsa-let-7d-5p, hsa-miR-431-5p, hsa-miR-6827-5p, hsa-miR-6821-5p, hsa-miR-3123, hsa-miR-6812-5p, hsa-miR-8054, hsa-miR-466, hsa-miR-935, hsa-miR-4735-5p, hsa-miR-4453, hsa-miR-3674, hsa-miR-92a-1-5p, hsa-miR-204-3p, hsa-miR-147a, hsa-miR-5787, hsa-miR-4666a-3p, hsa-miR-199a-5p, hsa-miR-130b-5p, hsa-miR-6757-5p, hsa-miR-5001-5p, hsa-miR-20a-5p, hsa-miR-4706, hsa-miR-4741,
hsa-miR-211-3p, hsa-miR-4672, hsa-miR-6856-5p, hsa-miR-3978, hsa-miR-196b-5p, hsa-miR-6742-3p, hsa-miR-4632-3p, hsa-miR-8080, hsa-miR-4477b, hsa-miR-6760-5p, hsa-miR-5001-3p, hsa-miR-654-5p, hsa-miR-4264, hsa-miR-1250-3p, hsa-miR-449a, hsa-miR-6130, hsa-miR-6746-5p, hsa-miR-642b-5p, hsa-miR-1908-3p, hsa-miR-5189-5p, hsa-miR-1268a, hsa-miR-6800-5p, hsa-miR-548ae-3p, hsa-miR-148a-5p, hsa-miR-21-5p,
hsa-miR-511-3p, hsa-miR-3137, hsa-miR-6127, hsa-miR-4498, hsa-miR-3689c, hsa-miR-5006-3p, hsa-miR-125b-1-3p, hsa-miR-6778-3p, hsa-miR-6780b-5p, hsa-miR-4324, hsa-let-7a-5p, hsa-miR-185-3p, hsa-miR-3614-3p, hsa-miR-502-3p, hsa-miR-8074, hsa-miR-6791-3p, hsa-miR-5581-3p, hsa-miR-3934-3p, hsa-miR-3613-3p, hsa-miR-519b-3p, hsa-miR-584-5p, hsa-miR-513c-5p, hsa-miR-7109-3p, hsa-miR-219b-3p, hsa-miR-4768-3p,
hsa-miR-18a-3p, hsa-miR-7162-5p, hsa-miR-522-5p, hsa-miR-328-5p, hsa-miR-634, hsa-miR-143-5p, hsa-miR-2115-3p, hsa-miR-194-3p, hsa-miR-139-5p, hsa-miR-4753-5p, hsa-miR-4685-3p, hsa-miR-3665, hsa-miR-944, hsa-miR-149-3p, hsa-miR-192-5p, hsa-miR-2277-3p, hsa-miR-144-3p, hsa-miR-548j-3p, hsa-miR-520e-3p, hsa-miR-6868-3p, hsa-miR-6780a-3p, hsa-miR-576-3p, hsa-let-7f-5p, hsa-miR-6737-5p, hsa-miR-4707-3p,
hsa-miR-4534, hsa-miR-6785-5p, hsa-miR-520g-5p, hsa-miR-1468-3p, hsa-miR-6731-5p, hsa-miR-100-3p, hsa-miR-6870-5p, hsa-miR-4760-3p, hsa-miR-637, hsa-miR-6088, hsa-miR-5590-3p, hsa-miR-7111-3p, hsa-miR-202-5p, hsa-miR-4762-5p, hsa-miR-877-3p, hsa-miR-146b-5p, hsa-miR-5008-5p, hsa-miR-548a-5p, hsa-miR-449b-5p, hsa-miR-889-5p, hsa-miR-3682-5p, hsa-miR-372-5p, hsa-miR-4260, hsa-miR-127-3p, hsa-miR-6772-5p,
hsa-miR-6134, hsa-miR-203a-3p, hsa-miR-759, hsa-miR-8070, hsa-miR-142-5p, hsa-miR-545-3p, hsa-miR-4793-3p, hsa-miR-365b-3p, hsa-miR-3944-5p, hsa-miR-3152-3p, hsa-miR-367-5p, hsa-miR-6848-5p, hsa-miR-218-5p, hsa-miR-500b-3p, hsa-miR-6755-5p, hsa-miR-4756-3p, hsa-miR-6165, hsa-miR-6793-5p, hsa-miR-4505, hsa-miR-409-3p, hsa-miR-875-5p, hsa-miR-519e-5p, hsa-miR-4328, hsa-miR-6763-5p, hsa-miR-3622a-5p,
hsa-miR-4424, hsa-miR-583, hsa-miR-3660, hsa-miR-5685, hsa-miR-216a-5p, hsa-miR-1908-5p, hsa-miR-3914, hsa-miR-195-5p, hsa-miR-548s, hsa-miR-519b-5p, hsa-miR-6781-3p, hsa-miR-423-3p, hsa-miR-206, hsa-miR-4492, hsa-miR-6893-5p, hsa-miR-6862-5p, hsa-miR-4469, hsa-miR-3652, hsa-miR-2276-3p, hsa-miR-548ar-5p, hsa-miR-3924, hsa-miR-7157-5p, hsa-miR-525-3p, hsa-miR-4691-3p, hsa-miR-4282,
hsa-miR-30d-5p, hsa-miR-130b-3p, hsa-miR-338-3p, hsa-miR-6885-3p, hsa-miR-4274, hsa-miR-654-3p, hsa-miR-4646-5p, hsa-miR-1302, hsa-miR-6804-5p, hsa-miR-187-5p, hsa-miR-1295b-5p, hsa-miR-6894-5p, hsa-miR-4423-5p, hsa-miR-5192, hsa-miR-378e, hsa-miR-6748-5p, hsa-miR-548ab, hsa-miR-5010-3p, hsa-miR-633, hsa-miR-507, hsa-miR-544b, hsa-miR-5703, hsa-miR-27a-5p, hsa-miR-6825-5p, hsa-miR-6875-5p,
hsa-miR-4433a-3p, hsa-miR-33a-5p, hsa-miR-326, hsa-miR-6515-5p, hsa-miR-339-3p, hsa-miR-3200-5p, hsa-miR-9-5p, hsa-miR-181c-5p, hsa-miR-122-5p, hsa-miR-548c-3p, hsa-miR-448, hsa-miR-4286, hsa-miR-335-5p, hsa-miR-3124-3p, hsa-miR-151b, hsa-miR-6507-5p, hsa-miR-503-5p, hsa-miR-3941, hsa-miR-3685, hsa-miR-132-3p, hsa-miR-451b, hsa-miR-92a-3p, hsa-miR-378a-3p, hsa-miR-1207-5p, hsa-miR-6813-5p,
hsa-miR-5089-3p, hsa-miR-25-3p, hsa-miR-217-5p, hsa-miR-424-5p, hsa-miR-422a, hsa-miR-5007-5p, hsa-miR-1324, hsa-miR-6890-3p, hsa-miR-330-5p, hsa-miR-6875-3p, hsa-let-7b-3p, hsa-miR-223-5p, hsa-miR-4732-5p, hsa-miR-1224-3p, hsa-miR-5589-5p, hsa-miR-3662, hsa-miR-8485, hsa-miR-516b-5p, hsa-miR-2682-5p, hsa-miR-4524a-5p, hsa-miR-19b-2-5p, hsa-miR-1244, hsa-miR-4483, hsa-miR-92b-5p, hsa-miR-7849-3p,
hsa-miR-514a-5p, hsa-miR-3622a-3p, hsa-miR-937-5p, hsa-miR-374a-5p, hsa-miR-4770, hsa-miR-136-5p, hsa-miR-2054, hsa-miR-6831-5p, hsa-miR-4298, hsa-miR-3650, hsa-miR-373-5p, hsa-miR-451a, hsa-miR-548aj-5p, hsa-miR-208a-3p, hsa-miR-6734-5p, hsa-miR-491-5p, hsa-miR-4723-3p, hsa-miR-6128, hsa-miR-221-3p, hsa-miR-7977, hsa-miR-887-5p, hsa-miR-1226-5p, hsa-miR-18b-3p, hsa-miR-548u, hsa-miR-6077,
hsa-miR-6759-3p, hsa-miR-519d-3p, hsa-miR-3664-3p, hsa-miR-186-3p, hsa-miR-183-5p, hsa-miR-8072, hsa-miR-1252-3p, hsa-miR-6829-5p, hsa-miR-329-3p, hsa-miR-1238-3p, hsa-miR-1236-3p, hsa-miR-3150b-3p, hsa-miR-585-3p, hsa-miR-492, hsa-miR-6808-3p, hsa-miR-548n, hsa-miR-526b-3p, hsa-miR-5091, hsa-miR-500a-3p, hsa-miR-6786-3p, hsa-miR-548ae-5p, hsa-miR-335-3p, hsa-miR-3194-3p, hsa-miR-548d-5p, hsa-miR-619-5p,
hsa-miR-548x-5p, hsa-miR-4450, hsa-miR-8055, hsa-miR-579-3p, hsa-miR-548z, hsa-miR-4712-3p, hsa-miR-4455, hsa-miR-520c-3p, hsa-miR-4675, hsa-miR-32-5p, hsa-miR-6854-3p, hsa-miR-29b-2-5p, hsa-miR-6780a-5p, hsa-miR-3163, hsa-miR-6877-3p, hsa-miR-302b-3p, hsa-miR-516b-3p, hsa-miR-3121-5p, hsa-miR-6720-5p, hsa-miR-4725-3p, hsa-miR-2861, hsa-miR-4420, hsa-miR-4664-5p, hsa-miR-6832-5p, hsa-miR-4692,
hsa-miR-1303, hsa-miR-1909-3p, hsa-miR-186-5p, hsa-miR-548o-5p, hsa-miR-8082, hsa-miR-4524b-3p, hsa-miR-651-3p, hsa-miR-302a-3p, hsa-miR-10a-5p, hsa-miR-92b-3p, hsa-miR-4540, hsa-miR-6721-5p, hsa-miR-5699-5p, hsa-miR-4697-5p, hsa-miR-6889-5p, hsa-miR-4709-3p, hsa-miR-4714-5p, hsa-miR-760, hsa-miR-515-5p, hsa-miR-4472, hsa-miR-4458, hsa-miR-769-3p, hsa-miR-4786-3p, hsa-miR-98-5p, hsa-miR-320c,
hsa-miR-1266-3p, hsa-miR-106a-5p, hsa-miR-4760-5p, hsa-miR-4784, hsa-miR-378c, hsa-miR-4775, hsa-miR-6831-3p, hsa-miR-6509-5p, hsa-miR-4782-5p, hsa-miR-6811-3p, hsa-miR-3187-5p, hsa-miR-6751-5p, hsa-miR-6819-5p, hsa-miR-6749-3p, hsa-miR-576-5p, hsa-miR-4715-3p, hsa-miR-4279, hsa-miR-7855-5p, hsa-miR-193a-3p, hsa-miR-450a-2-3p, hsa-miR-146a-5p, hsa-miR-569, hsa-miR-592, hsa-miR-378h, hsa-miR-542-3p,
hsa-miR-518c-5p, hsa-miR-153-5p, hsa-miR-503-3p, hsa-miR-7110-3p, hsa-miR-519a-3p, hsa-miR-1260b, hsa-miR-3201, hsa-miR-6728-3p, hsa-miR-508-3p, hsa-miR-5006-5p, hsa-miR-4763-3p, hsa-miR-519a-5p, hsa-miR-6867-3p, hsa-miR-433-5p, hsa-miR-608, hsa-miR-6885-5p, hsa-miR-19b-3p, hsa-miR-4693-5p, hsa-miR-1277-5p, hsa-miR-7847-3p, hsa-miR-4526, hsa-miR-190a-3p, hsa-miR-5580-3p, hsa-miR-324-5p, hsa-miR-548j-5p,
hsa-miR-3919, hsa-miR-5011-5p, hsa-miR-142-3p, hsa-miR-330-3p, hsa-miR-548c-5p, hsa-miR-6806-5p, hsa-miR-4646-3p, hsa-miR-30c-2-3p, hsa-miR-4739, hsa-miR-1237-5p, hsa-miR-6747-3p, hsa-miR-7853-5p, hsa-miR-4642, hsa-miR-5584-5p, hsa-miR-4508, hsa-miR-4436a, hsa-miR-4292, hsa-miR-6888-5p, hsa-miR-1227-3p, hsa-miR-7854-3p, hsa-miR-4531, hsa-miR-6757-3p, hsa-miR-6734-3p, hsa-miR-5193, hsa-miR-920,
hsa-miR-3671, hsa-miR-1305, hsa-miR-4725-5p, hsa-miR-30a-3p, hsa-miR-548aq-3p, hsa-miR-106b-5p, hsa-miR-892a, hsa-miR-4254, hsa-miR-6764-3p, hsa-miR-6516-3p, hsa-miR-4733-5p, hsa-miR-518d-5p, hsa-miR-198, hsa-miR-346, hsa-miR-4729, hsa-miR-6739-5p, hsa-miR-3160-3p, hsa-miR-29b-3p, hsa-miR-518a-5p, hsa-miR-141-3p, hsa-miR-4723-5p, hsa-miR-452-5p, hsa-miR-6499-5p, hsa-miR-4300, hsa-miR-6855-3p,
hsa-miR-4311, hsa-miR-1913, hsa-miR-200b-3p, hsa-miR-4666b, hsa-miR-1267, hsa-miR-3190-3p, hsa-miR-551b-5p, hsa-miR-6847-3p, hsa-miR-218-2-3p, hsa-miR-3928-3p, hsa-miR-1912-3p, hsa-miR-6074, hsa-miR-8077, hsa-miR-4659a-5p, hsa-miR-150-5p, hsa-miR-3162-3p, hsa-miR-1914-3p, hsa-miR-1184, hsa-miR-103a-3p, hsa-miR-208a-5p, hsa-miR-1258, hsa-miR-4668-5p, hsa-miR-580-5p, hsa-miR-6838-5p, hsa-miR-647,
hsa-miR-98-3p, hsa-miR-425-3p, hsa-miR-6777-5p, hsa-miR-4301, hsa-miR-140-3p, hsa-miR-92a-2-5p, hsa-miR-4713-5p, hsa-miR-1285-3p, hsa-miR-125b-5p, hsa-miR-432-5p, hsa-miR-501-3p, hsa-miR-1307-3p, hsa-miR-6789-5p, hsa-miR-4433b-5p, hsa-miR-615-3p, hsa-miR-371b-5p, hsa-miR-3672, hsa-miR-3140-3p, hsa-miR-6879-3p, hsa-miR-3529-3p, hsa-miR-2117, hsa-miR-558, hsa-miR-5572, hsa-miR-3180-5p, hsa-miR-6846-3p,
hsa-miR-1207-3p, hsa-let-7b-5p, hsa-miR-4689, hsa-miR-4769-3p, hsa-miR-5739, hsa-miR-4433a-5p, hsa-miR-6715a-3p, hsa-miR-644a, hsa-miR-6888-3p, hsa-miR-4297, hsa-miR-557, hsa-miR-19b-1-5p, hsa-miR-1246, hsa-miR-548d-3p, hsa-miR-1260a, hsa-miR-3196, hsa-miR-552-5p, hsa-miR-6866-5p, hsa-miR-6787-5p, hsa-miR-4318, hsa-miR-1281, hsa-miR-3936, hsa-miR-370-3p, hsa-miR-302d-3p, hsa-miR-497-3p,
hsa-miR-3606-3p, hsa-miR-4468, hsa-miR-6771-5p, hsa-miR-4757-5p, hsa-miR-6744-3p, hsa-miR-93-5p, hsa-miR-22-3p, hsa-miR-96-5p, hsa-miR-548av-3p, hsa-miR-3157-5p, hsa-miR-4733-3p, hsa-miR-5586-3p, hsa-miR-766-5p, hsa-miR-19a-5p, hsa-miR-7114-5p, hsa-miR-570-3p, hsa-miR-4796-3p, hsa-miR-548h-5p, hsa-miR-4757-3p, hsa-miR-7111-5p, hsa-miR-562, hsa-miR-4306, hsa-miR-765, hsa-miR-6124, hsa-miR-29a-3p,
hsa-miR-7159-5p, hsa-miR-6819-3p, hsa-miR-6751-3p, hsa-let-7a-3p, hsa-miR-3681-3p, hsa-miR-6797-5p, hsa-miR-2113, hsa-miR-138-5p, hsa-miR-519d-5p, hsa-miR-4271, hsa-miR-3122, hsa-miR-548ac, hsa-miR-6891-3p, hsa-miR-4742-3p, hsa-miR-34a-5p, hsa-miR-6501-5p, hsa-miR-302b-5p, hsa-miR-8081, hsa-miR-3171, hsa-miR-181b-5p, hsa-miR-4520-3p, hsa-miR-6880-5p, hsa-miR-378d, hsa-miR-4716-3p, hsa-miR-6845-3p,
hsa-miR-411-5p, hsa-miR-922, hsa-miR-490-5p, hsa-miR-212-3p, hsa-miR-4747-5p, hsa-miR-4438, hsa-miR-210-3p, hsa-miR-526a-5p, hsa-miR-3937, hsa-miR-6747-5p, hsa-miR-331-3p, hsa-miR-3689a-3p, hsa-miR-520f-5p, hsa-miR-215-5p, hsa-miR-3143, hsa-miR-6833-5p, hsa-miR-487b-3p, hsa-miR-2115-5p, hsa-miR-6766-5p, hsa-miR-6842-3p, hsa-miR-548f-5p, hsa-miR-3649, hsa-miR-5688, hsa-miR-548ay-5p, hsa-miR-522-3p,
hsa-miR-3127-5p, hsa-miR-7109-5p, hsa-miR-5698, hsa-miR-8083, hsa-miR-200c-3p, hsa-miR-6817-5p, hsa-miR-6081, hsa-miR-513a-3p, hsa-miR-18a-5p, hsa-miR-6892-3p, hsa-miR-3150a-3p, hsa-miR-4538, hsa-miR-4645-3p, hsa-miR-1179, hsa-let-7c-3p, hsa-miR-548i, hsa-miR-548y, hsa-miR-6754-5p, hsa-miR-4761-5p, hsa-miR-4253, hsa-miR-4753-3p, hsa-miR-766-3p, hsa-miR-6816-5p, hsa-miR-6842-5p, hsa-miR-4524b-5p,
hsa-miR-149-5p, hsa-miR-6745, hsa-miR-143-3p, hsa-miR-3065-5p, hsa-miR-124-3p, hsa-miR-302c-5p, hsa-miR-3666, hsa-miR-15a-5p, hsa-miR-323b-3p, hsa-miR-3616-5p, hsa-miR-939-3p, hsa-miR-361-5p, hsa-miR-7160-3p, hsa-miR-4749-5p, hsa-miR-6849-3p, hsa-miR-6873-3p, hsa-miR-4665-5p, hsa-miR-3692-3p, hsa-miR-6871-3p, hsa-miR-516a-3p, hsa-miR-758-5p, hsa-miR-3943, hsa-miR-1199-3p, hsa-miR-541-5p, hsa-miR-4482-5p,
hsa-miR-6777-3p, hsa-miR-4516, hsa-miR-4793-5p, hsa-miR-3145-5p, hsa-miR-940, hsa-miR-4537, hsa-miR-7-1-3p, hsa-miR-5682, hsa-miR-146a-3p, hsa-miR-6807-5p, hsa-miR-548g-3p, hsa-miR-3157-3p, hsa-miR-4539, hsa-miR-767-3p, hsa-miR-6864-3p, hsa-miR-6758-3p, hsa-miR-1285-5p, hsa-miR-2392, hsa-miR-7160-5p, hsa-miR-4497, hsa-miR-6505-5p, hsa-miR-641, hsa-miR-520h, hsa-miR-3913-5p, hsa-miR-4727-5p,
hsa-miR-3973, hsa-miR-1225-3p, hsa-miR-374a-3p, hsa-miR-378i, hsa-miR-627-5p, hsa-miR-1470, hsa-miR-1185-2-3p, hsa-miR-4722-3p, hsa-miR-4761-3p, hsa-miR-708-5p, hsa-miR-219b-5p, hsa-miR-202-3p, hsa-miR-7154-3p, hsa-miR-3922-5p, hsa-miR-650, hsa-miR-4795-3p, hsa-miR-23b-3p, hsa-miR-99a-5p, hsa-miR-892b, hsa-miR-124-5p, hsa-miR-635, hsa-miR-5585-3p, hsa-miR-769-5p, hsa-miR-499a-5p, hsa-miR-924,
hsa-miR-1200, hsa-miR-7153-3p, hsa-miR-605-3p, hsa-miR-603, hsa-miR-9500, hsa-miR-7-5p, hsa-miR-6857-5p, hsa-miR-4755-3p, hsa-miR-4428, hsa-miR-6738-5p, hsa-miR-302e, hsa-miR-30b-3p, hsa-miR-34c-5p, hsa-miR-6881-3p, hsa-miR-6808-5p, hsa-miR-3134, hsa-miR-6860, hsa-miR-1304-3p, hsa-miR-4490, hsa-miR-1276, hsa-miR-6788-5p, hsa-miR-6752-5p, hsa-miR-543, hsa-miR-4317, hsa-miR-6866-3p,
hsa-miR-642a-3p, hsa-miR-6818-5p, hsa-miR-6859-5p, hsa-miR-4638-3p, hsa-miR-518e-5p, hsa-miR-219a-5p, hsa-miR-6803-5p, hsa-miR-28-5p, hsa-miR-5694, hsa-miR-1587, hsa-miR-4774-5p, hsa-miR-302d-5p, hsa-miR-2682-3p, hsa-miR-29b-1-5p, hsa-miR-4800-5p, hsa-miR-548w, hsa-miR-3129-5p, hsa-miR-362-3p, hsa-miR-222-3p, hsa-miR-17-3p, hsa-miR-26b-5p, hsa-miR-6795-3p, hsa-miR-1279, hsa-miR-875-3p, hsa-miR-874-3p,
hsa-miR-6789-3p, hsa-miR-6870-3p, hsa-miR-30d-3p, hsa-miR-6835-3p, hsa-miR-4731-3p, hsa-miR-7107-5p, hsa-miR-6809-3p, hsa-miR-6738-3p, hsa-let-7c-5p, hsa-miR-4262, hsa-miR-4302, hsa-miR-1294, hsa-miR-6787-3p, hsa-miR-3130-5p, hsa-miR-4649-3p, hsa-miR-148a-3p, hsa-miR-3155a, hsa-miR-6516-5p, hsa-miR-374b-3p, hsa-miR-548m, hsa-miR-548h-3p, hsa-miR-4517, hsa-miR-4263, hsa-miR-574-5p, hsa-miR-7515,
hsa-miR-4738-5p, hsa-miR-4510, hsa-miR-449c-5p, hsa-miR-7703, hsa-miR-1266-5p, hsa-miR-1245b-5p, hsa-miR-29c-3p, hsa-miR-658, hsa-miR-8085, hsa-miR-6512-3p, hsa-miR-3960, hsa-miR-661, hsa-miR-125a-3p, hsa-miR-30c-1-3p, hsa-miR-499b-3p, hsa-miR-526b-5p, hsa-miR-6783-3p, hsa-miR-548b-3p, hsa-miR-1247-3p, hsa-miR-520a-5p, hsa-miR-1827, hsa-miR-548ak, hsa-miR-4500, hsa-miR-2276-5p, hsa-miR-4720-3p,
hsa-miR-938, hsa-miR-548am-3p, hsa-miR-3972, hsa-miR-3192-5p, hsa-miR-6716-5p, hsa-miR-23a-3p, hsa-miR-5571-5p, hsa-miR-410-3p, hsa-miR-8061, hsa-miR-4779, hsa-miR-299-3p, hsa-miR-5197-3p, hsa-miR-4778-3p, hsa-miR-4795-5p, hsa-miR-483-5p, hsa-miR-486-3p, hsa-miR-376b-3p, hsa-miR-4756-5p, hsa-miR-591, hsa-miR-4695-5p, hsa-miR-4801, hsa-miR-188-3p, hsa-miR-6832-3p, hsa-miR-193b-3p, hsa-miR-6499-3p,
hsa-miR-6770-5p, hsa-miR-216b-5p, hsa-miR-676-5p, hsa-miR-4786-5p, hsa-miR-140-5p, hsa-miR-17-5p, hsa-miR-193b-5p, hsa-miR-548b-5p, hsa-miR-383-5p, hsa-miR-6503-3p, hsa-miR-6884-5p, hsa-miR-6795-5p, hsa-miR-8060, hsa-miR-493-3p, hsa-miR-1228-3p, hsa-miR-25-5p, hsa-miR-1-3p, hsa-miR-5194, hsa-miR-5706, hsa-miR-4514, hsa-miR-6126, hsa-miR-1972, hsa-miR-3064-3p, hsa-miR-3689b-3p, hsa-miR-4430,
hsa-miR-1910-3p, hsa-miR-6774-5p, hsa-miR-5590-5p, hsa-miR-4780, hsa-miR-3680-3p, hsa-miR-221-5p, hsa-miR-6780b-3p, hsa-miR-4797-5p, hsa-miR-5187-5p, hsa-miR-3190-5p, hsa-miR-423-5p, hsa-miR-6836-3p, hsa-miR-3942-3p, hsa-miR-5702, hsa-miR-185-5p, hsa-miR-374c-5p, hsa-miR-548aq-5p, hsa-miR-7152-3p, hsa-miR-3173-3p, hsa-miR-24-3p, hsa-miR-520c-5p, hsa-miR-6816-3p, hsa-miR-548aj-3p, hsa-miR-4276, hsa-miR-4703-3p,
hsa-miR-495-3p, hsa-miR-3183, hsa-miR-5000-5p, hsa-miR-668-3p, hsa-miR-6511a-5p, hsa-miR-4690-3p, hsa-miR-4740-5p, hsa-miR-1183, hsa-miR-548v, hsa-miR-6798-5p, hsa-miR-664a-3p, hsa-miR-199a-3p, hsa-miR-450a-1-3p, hsa-miR-7-2-3p, hsa-miR-211-5p, hsa-miR-624-3p, hsa-miR-361-3p, hsa-miR-4524a-3p, hsa-miR-133a-5p, hsa-miR-1208, hsa-miR-450b-5p, hsa-miR-5190, hsa-miR-6791-5p, hsa-miR-4708-5p, hsa-miR-376c-3p,
hsa-miR-4512, hsa-miR-34b-5p, hsa-miR-6853-5p, hsa-miR-23b-5p, hsa-miR-7106-5p, hsa-miR-3912-5p, hsa-miR-93-3p, hsa-miR-3177-3p, hsa-miR-4277, hsa-miR-5582-3p, hsa-miR-567, hsa-miR-106a-3p, hsa-miR-4659b-5p, hsa-miR-4696, hsa-miR-9-3p, hsa-miR-135b-5p, hsa-miR-197-3p, hsa-miR-151a-5p, hsa-miR-548l, hsa-miR-577, hsa-miR-6828-5p, hsa-miR-4525, hsa-miR-598-5p, hsa-miR-660-3p, hsa-miR-4270,
hsa-miR-26a-5p, hsa-miR-6886-3p, hsa-miR-5004-5p, hsa-miR-107, hsa-miR-105-5p, hsa-miR-297, hsa-miR-6799-5p, hsa-miR-184, hsa-miR-204-5p, hsa-miR-133a-3p, hsa-miR-6838-3p, hsa-miR-4680-5p, hsa-miR-4257, hsa-miR-655-3p, hsa-miR-6794-5p, hsa-miR-4686, hsa-miR-606, hsa-miR-155-3p, hsa-miR-375-3p, hsa-miR-3622b-5p, hsa-miR-4653-3p, hsa-miR-7156-3p, hsa-miR-1288-5p, hsa-miR-3976, hsa-miR-4660,
hsa-miR-1185-1-3p, hsa-miR-3688-3p, hsa-miR-4533, hsa-miR-1178-3p, hsa-miR-4295, hsa-miR-6504-3p, hsa-miR-590-3p, hsa-miR-145-5p, hsa-miR-1299, hsa-miR-493-5p, hsa-miR-7162-3p, hsa-miR-208b-5p, hsa-miR-4804-3p, hsa-miR-4682, hsa-miR-222-5p, hsa-miR-3153, hsa-miR-1199-5p, hsa-miR-3154, hsa-miR-874-5p, hsa-miR-646, hsa-miR-216a-3p, hsa-miR-371a-5p, hsa-miR-1976, hsa-miR-126-3p, hsa-miR-6090,
hsa-miR-8076, hsa-miR-3125, hsa-miR-4325, hsa-miR-548x-3p, hsa-miR-6086, hsa-miR-30e-5p, hsa-miR-4728-5p, hsa-miR-371b-3p, hsa-miR-4650-5p, hsa-miR-505-3p, hsa-miR-548ah-5p, hsa-miR-4772-3p, hsa-miR-4272, hsa-miR-6768-5p, hsa-miR-4797-3p, hsa-miR-212-5p, hsa-miR-642b-3p, hsa-miR-1287-5p, hsa-miR-582-5p, hsa-miR-484, hsa-miR-196b-3p, hsa-miR-412-3p, hsa-miR-6854-5p, hsa-miR-494-3p, hsa-miR-590-5p,
hsa-miR-518f-5p, hsa-miR-7845-5p, hsa-miR-33a-3p, hsa-miR-8073, hsa-miR-101-5p, hsa-miR-3148, hsa-miR-4735-3p, hsa-miR-5692b, hsa-miR-488-3p, hsa-miR-3165, hsa-miR-7110-5p, hsa-miR-4310, hsa-miR-770-5p, hsa-miR-607, hsa-miR-7161-5p, hsa-miR-573, hsa-miR-3691-5p, hsa-miR-648, hsa-miR-6887-5p, hsa-miR-381-3p, hsa-miR-3658, hsa-miR-224-3p, hsa-miR-4467, hsa-miR-6834-5p, hsa-miR-377-5p,
hsa-miR-548ap-3p, hsa-miR-3646, hsa-miR-181a-2-3p, hsa-miR-323a-3p, hsa-miR-130a-3p, hsa-miR-152-3p, hsa-miR-4711-5p, hsa-miR-6132, hsa-miR-1257, hsa-miR-4799-5p, hsa-miR-3180, hsa-miR-599, hsa-miR-155-5p, hsa-let-7e-5p, hsa-miR-6883-3p, hsa-miR-7151-3p, hsa-miR-4659a-3p, hsa-miR-548e-5p, hsa-miR-656-3p, hsa-miR-135a-5p, hsa-miR-33b-5p, hsa-miR-2355-3p, hsa-miR-5586-5p, hsa-miR-4519, hsa-miR-4518,
hsa-miR-1255a, hsa-miR-16-5p, hsa-miR-374c-3p, hsa-miR-6733-5p, hsa-miR-6129, hsa-miR-6501-3p, hsa-miR-148b-3p, hsa-miR-520d-3p, hsa-miR-301b-3p, hsa-miR-6514-3p, hsa-miR-27a-3p, hsa-miR-7155-5p, hsa-miR-6759-5p, hsa-miR-6786-5p, hsa-miR-3119, hsa-miR-208b-3p, hsa-miR-519c-5p, hsa-miR-137-3p, hsa-miR-3202, hsa-miR-363-5p, hsa-miR-4251, hsa-miR-134-5p, hsa-miR-499a-3p, hsa-miR-3913-3p, hsa-miR-384,
hsa-miR-5693, hsa-miR-6089, hsa-miR-767-5p, hsa-miR-2278, hsa-miR-486-5p, hsa-miR-6770-3p, hsa-miR-29a-5p, hsa-miR-578, hsa-miR-5591-5p, hsa-miR-6722-3p, hsa-miR-200a-3p, hsa-miR-4294, hsa-miR-642a-5p, hsa-miR-6829-3p, hsa-miR-5680, hsa-miR-4717-5p, hsa-miR-296-3p, hsa-miR-5696, hsa-miR-1301-3p, hsa-miR-3622b-3p, hsa-miR-4774-3p, hsa-miR-4776-3p, hsa-miR-3918, hsa-miR-15b-5p, hsa-miR-4667-3p,
hsa-miR-3135b, hsa-miR-4530, hsa-miR-6726-5p, hsa-miR-891a-5p, hsa-miR-23c, hsa-miR-4252, hsa-miR-205-3p, hsa-miR-3690, hsa-miR-4291, hsa-miR-613, hsa-miR-744-5p, hsa-miR-487a-3p, hsa-miR-4287, hsa-miR-888-5p, hsa-let-7f-2-3p, hsa-miR-5196-5p, hsa-miR-4299, hsa-miR-6817-3p, hsa-miR-548g-5p, hsa-miR-8063, hsa-miR-4651, hsa-miR-6872-3p, hsa-miR-1-5p, hsa-miR-133b, hsa-miR-192-3p,
hsa-miR-3692-5p, hsa-miR-454-5p, hsa-miR-520d-5p, hsa-miR-6125, hsa-miR-6072, hsa-miR-3127-3p, hsa-miR-455-5p, hsa-miR-101-3p, hsa-miR-548am-5p, hsa-miR-181a-5p, hsa-miR-2467-3p, hsa-miR-548bb-3p, hsa-miR-6779-5p, hsa-miR-6783-5p, hsa-miR-96-3p, hsa-miR-4643, hsa-miR-6873-5p, hsa-miR-483-3p, hsa-miR-942-3p, hsa-miR-3529-5p, hsa-miR-20b-5p, hsa-miR-3619-3p, hsa-miR-6810-5p, hsa-miR-891a-3p, hsa-miR-496,
hsa-miR-379-5p, hsa-miR-6846-5p, hsa-miR-4691-5p, hsa-miR-504-5p, hsa-miR-8068, hsa-miR-300, hsa-miR-3185, hsa-miR-7159-3p, hsa-miR-302a-5p, hsa-miR-490-3p, hsa-miR-6836-5p, hsa-miR-5010-5p, hsa-miR-6883-5p, hsa-miR-3065-3p, hsa-miR-4480, hsa-miR-3191-5p, hsa-miR-4502, hsa-miR-1202, hsa-miR-7856-5p, hsa-miR-4640-3p, hsa-miR-6814-5p, hsa-miR-4709-5p, hsa-miR-520g-3p, hsa-miR-181b-3p, hsa-miR-224-5p,
hsa-miR-610, hsa-miR-4478, hsa-miR-4284, hsa-miR-513b-5p, hsa-miR-449b-3p, hsa-miR-130a-5p, hsa-miR-302f, hsa-miR-3911, hsa-miR-4486, hsa-miR-4781-5p, hsa-miR-7154-5p, hsa-miR-5000-3p, hsa-miR-3160-5p, hsa-miR-4659b-3p, hsa-miR-663a, hsa-miR-4303, hsa-miR-6741-3p, hsa-miR-595, hsa-miR-4454, hsa-miR-1343-5p, hsa-miR-585-5p, hsa-miR-214-5p, hsa-miR-7158-3p, hsa-miR-376a-5p, hsa-miR-1343-3p,
hsa-miR-675-5p, hsa-let-7i-5p, hsa-miR-1296-3p
